DisGeNET Gene-Disease Associations
Organism: Homo sapiens
Source: Harmonizome
Gene-disease associations sourced from curated repositories, GWAS catalogues, animal models and the scientific literature

## 17Q12 Microdeletion Syndrome
Genes: HNF1B

## Acromelic Frontonasal Dysostosis
Genes: ZSWIM6

## Spinocerebellar Tract Disease In Lower Limbs
Genes: MAN2B1

## Cystic Partially Differentiated Nephroblastoma
Genes: DICER1

## Neuromuscular Scoliosis
Genes: ACCS, ACSS2, MARCHF1, PLA2G15

## Multiple Digital Exostoses
Multiple exostoses originating in the fingers and toes. (Human Phenotype Ontology, HP_0005655)
Genes: PTPN11

## Hyaluronidase Deficiency
Genes: HYAL1, HYAL2

## Exudative Pleural Effusion
Genes: ADA

## Udpglucose 4-Epimerase Deficiency Disease
Genes: GALE, GALK1, GALT

## Skeleton Dysplasia
Genes: CHST3

## Protein C Deficiency, Acquired
Genes: PROC

## Chronic Myelopathy
Genes: ATF7IP

## Syringoma
Genes: ANO1, KIT, SOX10

## Atypical Mycobacteriosis, Familial
Genes: IFNGR1

## Tuberculous Ascites
Genes: MT-CO2, PTGS2

## Crooke Cell Adenoma
Genes: POMC

## Acute Cardiac Pulmonary Edema
Genes: ACE, ADRB2, SFTPB, TNF, TRPV4

## Prostatic Infection
Genes: KLK3, SMUG1, TLR4

## Fetal Microcephaly
Genes: PAX6

## Chicken Lymphoma
Genes: COL11A2, PARP1, TLR3, TOP1, TOP2A

## Infectious Pneumonitis
Genes: DUOXA1, GIPC1, CRPPA

## Small Intestinal Mucositis
Genes: IL10, IL1B, MEFV, NLRP3

## Megalencephaly, Polymicrogyria, Postaxial Polydactyly, Hydrocephalus Syndrome
Genes: PIK3R2

## Myxofibroma
Genes: ACTB, ANTXR2, GLI1, GRM1, PTCH1, SMO

## Incomitant Strabismus
Genes: ECEL1

## Malonic Aciduria
Genes: ACSF3, MLYCD, MUC1

## Patent Or Persistent Sinus Venosus Defect
Genes: CCN1, GATA4, NKX2-5, NTF3

## Pulmonary Cryptococcosis
Genes: CLEC4D, CLEC6A, PTX3, SMUG1

## Asymptomatic Hypoglycaemia
Genes: GH1

## Hallux Varus
Medial deviation of the great toe owing to a deformity of the great toe joint causing the hallux to deviate medially. (Human Phenotype Ontology, HP_0008080)
Genes: FBN1, FGFR1, FGFR2, HOXA13

